Organism: Rattus norvegicus
Source: Gene Ontology annotations
Aspect: biological process
Evidence codes: IEA electronic annotation; ISO sequence orthology; ISS sequence or structural similarity

Genes annotated directly (2):
- Erbb4 (erb-b2 receptor tyrosine kinase 4): involved in, ISS; ISO
- Wnt1 (Wnt family member 1): involved in, IEA; ISO

Further genes annotated to more specific terms (2):
Sptbn1, Tigd5

GO term: central nervous system morphogenesis
The process in which the anatomical structure of the central nervous system is generated and organized. The central nervous system is the core nervous system that serves an integrating and coordinating function. In vertebrates it consists of the brain and spinal cord. In those invertebrates with a central nervous system it typically consists of a brain, cerebral ganglia and a nerve cord.
Identifier: GO:0021551
Parent terms: is a anatomical structure morphogenesis; part of central nervous system development
Child terms with annotated genes: central nervous system formation (2)
